# increased teratoma incidence

Organism: Mus musculus
Source: Mouse Genome Informatics, Mammalian Phenotype annotations of single-gene genotypes

higher than normal incidence of generally benign germ cell-derived tumors of male or female containing derivatives from all three germ layers with differentiation in the malignant form being poor; malignant tumors are highly metatstatic

Genes whose perturbation gives this phenotype (4):
- Mos (Mos proto-oncogene, serine/threonine kinase): Mos<tm1Sia>/Mos<tm1Sia> PMID:8015610
- Trp53 (transformation related protein 53): Trp53<tm1Tyj>/Trp53<tm1Tyj> PMID:7922305; Trp53<Bbl>/Trp53<+>; Trp53<tm1Tyj>/Trp53<tm1Tyj> PMID:16227443; 1 more
- Hivep3 (human immunodeficiency virus type I enhancer binding protein 3): Hivep3<tm1Lcw>/Hivep3<tm1Lcw> PMID:12378523
- Pten (phosphatase and tensin homolog): Pten<tm1Rps>/Pten<+> PMID:9990064

Further genes annotated to more specific terms (4):
- Dnd1 (DND microRNA-mediated repression inhibitor 1)
- Cop1 (COP1, E3 ubiquitin ligase)
- Kitl (kit ligand)
- Dclre1a (DNA cross-link repair 1A)

Identifier: MP:0002627
Parent terms: is a increased classified tumor incidence
Child terms with annotated genes: increased testicular teratoma incidence (4); increased ovarian teratoma incidence (1); increased teratocarcinoma incidence (1)
